# P3

Organism: Caenorhabditis elegans
Source: WormBase anatomy annotations

The third (count from anterior-most) of twelve postembryonic blast cells for ventral cord motorneurons, ventral hypodermis, vulva, male preanal ganglion; ventral hypodermis in L1.

Genes expressed here (33):
- apr-1 (Adenomatous polyposis coli protein;Adenomatous polyposis coli protein-related protein 1): WBPaper00003991
- ceh-20 (Homeobox protein ceh-20): WBPaper00025016
- cul-2 (Cullin-2): WBPaper00003829
- cye-1 (G1/S-specific cyclin-E): WBPaper00005708
- daf-12 (Nuclear hormone receptor HR3;Nuclear hormone receptor family member daf-12): WBPaper00004181
- daf-3 (Smad protein daf-3): WBPaper00002915
- dpy-19 (C-mannosyltransferase dpy-19): WBPaper00004437
- dpy-7 (Cuticle collagen dpy-7): WBPaper00002736
- egl-18 (Putative transcription factor egl-18): WBPaper00006429
- elt-3 (Transcription factor elt-3): WBPaper00003515
- ets-4 (Transcription factor ets-4): WBPaper00004512
- hbl-1 (C2H2-type domain-containing protein;Hunchback-like protein): WBPaper00003392; WBPaper00005909
- hlh-3 (Helix-loop-helix protein 3): WBPaper00031977
- let-502 (Rho-associated protein kinase let-502): WBPaper00003517
- let-70 (Ubiquitin-conjugating enzyme E2 2): WBPaper00002501
- lin-14 (Protein lin-14): WBPaper00001137; WBPaper00001468
- lin-39 (Homeobox protein lin-39): WBPaper00027035
- lpr-1 (Lipocalin domain-containing protein;Lipocln_cytosolic_FA-bd_dom domain-containing protein): WBPaper00032973
- mab-5 (Homeobox protein mab-5): uncertain, WBPaper00001639
- mel-11 (cGMP-dependent protein kinase interacting domain-containing protein): WBPaper00003517
- mig-15 (Serine/threonine-protein kinase mig-15): uncertain, WBPaper00032247
- nhr-25 (Nuclear hormone receptor family member nhr-25): WBPaper00004124
- nhr-40 (Nuclear hormone receptor family member nhr-40): WBPaper00028428
- plx-1 (Sema domain-containing protein): WBPaper00005257
- psa-3 (Transcriptional coregulator psa-3): WBPaper00027741
- qua-1 (Protein qua-1): WBPaper00027129
- ref-2 (Zinc finger transcription factor ref-2): WBPaper00005355; WBPaper00029055; WBPaper00042262 | uncertain, WBPaper00033076
- unc-40 (Netrin receptor unc-40): WBPaper00002571
- unc-6 (Netrin unc-6): WBPaper00002378; WBPaper00036072
- unc-73 (CRAL-TRIO domain-containing protein;DH domain-containing protein;Rho guanine nucleotide exchange factor 26;Triple functional domain protein): WBPaper00003027; WBPaper00026785
- unc-83 (KASH domain-containing protein;Nuclear migration protein unc-83): WBPaper00005053
- vab-15 (Homeobox protein vab-15): WBPaper00004685
- wrt-8 (Warthog protein 8 N-product): WBPaper00003717

Identifier: WBbt:0006772
Parent terms: is a ventral cord blast cell
